Gene set: striated muscle thin filament (GO:0005865)
Species: Caenorhabditis elegans
Database: WormEnrichr library GO Cellular Component 2018
Set type: genes annotated to a Gene Ontology cellular component

Genes (10):
act-3 act-4 atn-1 F15G9.1 lev-11 unc-22 unc-60 unc-87 unc-94 vab-8
